Compound: SJ000114741
Species: Homo sapiens
Database: DGIdb

Targets (5):
- BAZ2B (bromodomain adjacent to zinc finger domain 2B): DTC
- GMNN (geminin DNA replication inhibitor): DTC
- KDM4A (lysine demethylase 4A): DTC
- MITF (melanocyte inducing transcription factor): DTC
- NFE2L2 (NFE2 like bZIP transcription factor 2): DTC
